Organism: Candida albicans SC5314
Source: Gene Ontology annotations
Aspect: biological process
Evidence codes: IEA electronic annotation

Genes annotated directly (1):
- NUF2 (kinetochore-associated Ndc80 complex subunit): acts upstream of or within, IEA

GO term: initial meiotic spindle pole body separation
The release of duplicated meiotic spindle pole bodies (SPBs).
Identifier: GO:0140456
Synonyms: initial spindle pole body separation involved in meiosis I; meiotic spindle pole body duplication
Parent terms: is a spindle pole body separation; is a meiotic cell cycle process
